GO term: calmodulin-lysine N-methyltransferase activity
Species: Xenopus laevis
Database: Gene Ontology annotations
Description: Catalysis of the reaction: S-adenosyl-L-methionine + calmodulin L-lysine = S-adenosyl-L-homocysteine + calmodulin N6-methyl-L-lysine.
Identifier: GO:0018025
Parent terms: is a protein-lysine N-methyltransferase activity
Aspect: molecular function
Evidence codes: IEA electronic annotation

Genes annotated directly (1):
- camkmt.L (calmodulin-lysine N-methyltransferase L homeolog): enables, IEA
